Organism: Sus scrofa
Source: Gene Ontology annotations
Aspect: molecular function
Evidence codes: IEA electronic annotation

Genes annotated directly (1):
- OARD1 (O-acyl-ADP-ribose deacylase 1): enables, IEA

GO term: purine nucleoside binding
Binding to a purine nucleoside, a compound consisting of a purine base linked either to ribose or deoxyribose.
Identifier: GO:0001883
Parent terms: is a nucleoside binding
